# Cenani-Lenz syndactyly syndrome

Organism: Homo sapiens
Source: Rat Genome Database disease ontology annotations
Evidence codes: EXP inferred from experiment; IAGP association of genotype and phenotype

A dysostosis characterized by syndactyly, malformation of the forearm and lower limb bones, renal hypoplasia or aplasia and that has material basis in homozygous or compound heterozygous mutation in the LRP4 gene on chromosome 11p11.

Genes annotated directly (1):
- LRP4 (LDL receptor related protein 4): EXP from CTD; IAGP from ClinVar; IAGP from OMIM; 8 more

Identifier: DOID:0090015
Synonyms: Cenani-Lenz Syndactyly; Cenani syndactylism; CLSS; syndactyly, Cenani-Lenz type; Syndactyly type 7; syndactyly type VII
Parent terms: is a syndactyly; is a dysostosis; is a genetic disease
